Gene set: Increased Trigeminal Neuroma Incidence MP:0013875
Species: Mus musculus
Database: Enrichr library MGI Mammalian Phenotype Level 4 2024
Set type: genes associated with a phenotype
Resource: http://www.informatics.jax.org/

Genes (13):
Actn4, Adamts3, Atp11a, Capza2, Col4a2, Ehbp1l1, Kifbp, MORC2, Nsun2, Polb, Prmt7, Psph, Ssr2
